phosphatidylethanolamine acyl-chain remodeling
Danio rerio, Gene Ontology annotations

Remodeling the acyl chains of phosphatidylethanolamine, through sequential deacylation and re-acylation reactions, to generate phosphatidylethanolamine containing different types of fatty acid acyl chains.

Identifier: GO:0036152
Synonyms: phosphatidylethanolamine acyl-chain remodelling
Parent terms: is a phosphatidylcholine metabolic process
Aspect: biological process
Evidence codes: IBA biological aspect of ancestor

Genes annotated directly (2):
- mboat2a (membrane bound O-acyltransferase domain containing 2a): involved in, IBA
- mboat2b (membrane bound O-acyltransferase domain containing 2b): involved in, IBA
